Compounds and their targets, Probes & Drugs
Organism: Homo sapiens

EP045: TBXA2R (biochemical pActivity 6.34)
SAMIXOGREL: TBXA2R (biochemical pActivity 6.42); TBXAS1 (biochemical pActivity 6.31)
Z-335: TBXA2R (biochemical pActivity 6.44)
U-46619: TBXA2R (biochemical pActivity 6.44)
ICI 79939: TBXA2R (biochemical pActivity 6.49)
BM 573: TBXA2R (biochemical pActivity 6.62; cellular pActivity 6.89)
I-PTA-OH: TBXA2R (biochemical pActivity 6.93)
SQ 28668: TBXA2R (biochemical pActivity 7.14)
SQ-30741: TBXA2R (biochemical pActivity 7.3)
U-46619: TBXA2R (biochemical pActivity 7.51)
U-44069: TBXA2R (biochemical pActivity 7.62)
SAMIXOGREL: TBXA2R (biochemical pActivity 7.72); TBXAS1 (biochemical pActivity 8.4)
L-888,291: TBXA2R (biochemical pActivity 7.77); PTGDR (agonist; biochemical pActivity 7.4); PTGDR2 (agonist; biochemical pActivity 7.32)
SQ-29548: TBXA2R (biochemical pActivity 7.99); TBXAS1 (biochemical pActivity 7.89); SLCO2A1 (biochemical pActivity 8.39)
U44069: TBXA2R (biochemical pActivity 8.15)
IFETROBAN: TBXA2R (biochemical pActivity 8.4)
KT2-962: TBXA2R (biochemical pActivity 9.05)
TAFLUPROST: TBXA2R (cellular pActivity 4.53); PTGFR (agonist; drug target)
BAY-6672: TBXA2R (cellular pActivity 5.66); PTGFR (antagonist; biochemical pActivity 7.66; cellular pActivity 7.78)
PD119211: TBXA2R (cellular pActivity 5.98); PTGDR (cellular pActivity 8.02)
CAY10535: TBXA2R (cellular pActivity 6.36)
DALTROBAN: TBXA2R (inhibitor, antagonist; biochemical pActivity 7.7)
SULOTROBAN: TBXA2R (modulator; biochemical pActivity 6.04); TBXAS1 (biochemical pActivity 4.03)
MIPITROBAN: TBXA2R (modulator; biochemical pActivity 7.68)
compound 44 [PMID: 19748780]: TBXAS1 (biochemical pActivity 4.52); PTGES (inhibitor; biochemical pActivity 9.0; cellular pActivity 9.0)
N-(3-Phthalimidopropyl)imidazole: TBXAS1 (biochemical pActivity 5.3)
PD217644: TBXAS1 (biochemical pActivity 5.52)
PD180003: TBXAS1 (biochemical pActivity 5.82)
PD182360: TBXAS1 (biochemical pActivity 5.82); CYP19A1 (biochemical pActivity 6.77)
PD085364: TBXAS1 (biochemical pActivity 5.85); PTGES2 (biochemical pActivity 8.15); PTGES (biochemical pActivity 8.15; cellular pActivity 7.92)
PD217433: TBXAS1 (biochemical pActivity 5.89); NAMPT (biochemical pActivity 6.77)
PD182366: TBXAS1 (biochemical pActivity 5.92); CYP19A1 (biochemical pActivity 6.46)
PD216957: TBXAS1 (biochemical pActivity 6.22)
PD216862: TBXAS1 (biochemical pActivity 6.26)
PD217547: TBXAS1 (biochemical pActivity 6.4)
PD217937: TBXAS1 (biochemical pActivity 6.52)
PD180014: TBXAS1 (biochemical pActivity 6.7)
PD067346: TBXAS1 (biochemical pActivity 6.82); CYP19A1 (biochemical pActivity 6.52); CYP11A1 (biochemical pActivity 4.13)
OKY-1580: TBXAS1 (biochemical pActivity 6.94)
PD179662: TBXAS1 (biochemical pActivity 7.0)
